Organism: Rattus norvegicus
Source: miEAA, GO Annotations indirect mature

microRNAs (1):
- rno-miR-200a-3p

microRNA set: alpha-catenin binding (GO:0045294)
